# immunological synapse formation

Organism: Xenopus tropicalis
Source: Gene Ontology annotations
Aspect: biological process
Evidence codes: IBA biological aspect of ancestor

The formation of an area of close contact between a lymphocyte (T-, B-, or natural killer cell) and a target cell through the clustering of particular signaling and adhesion molecules and their associated membrane rafts on both the lymphocyte and target cell, which facilitates activation of the lymphocyte, transfer of membrane from the target cell to the lymphocyte, and in some situations killing of the target cell through release of secretory granules and/or death-pathway ligand-receptor interaction.

Genes annotated directly: involved in, IBA (6):
LOC100489487, LOC100492973, LOC100493300, LOC100493140, prf1, LOC101732506

Identifier: GO:0001771
Synonyms: formation of immunological synapse
Parent terms: is a cell-cell recognition; part of lymphocyte activation
